CBFA2T3 (CBFA2/RUNX1 partner transcriptional co-repressor 3)
Homo sapiens, TFLink, small- and large-scale evidence

Targets (2413):
AAAS, AACS, ABCA2, ABCA7, ABCB10, ABCB9, ABCC5, ABCC8, ABCC9, ABCE1, ABCF3, ABCG2, ABHD12, ABHD16A, ABHD4, ABHD5, ABI2, ABI3, ABLIM3, ABTB2, ACACB, ACAD10, ACAP3, ACBD4, ACCS,
ACCSL, ACHE, ACKR1, ACKR5, ACLY, ACOT7, ACOX2, ACP5, ACRBP, ACSF2, ACSF3, ACSL4, ACSL6, ACSM3, ACSM4, ACSS2, ACTL6A, ACTMAP, ACTN1, ACTN4, ACTR3, ACVR1, ACVR2B, ADAM33, ADAMTS18,
ADAMTS20, ADAMTS3, ADAMTS6, ADARB1, ADAT2, ADAT3, ADCK2, ADCY7, ADD1, ADD2, ADD3, ADGRE5, ADGRF4, ADGRG7, ADIPOR1, ADM, ADNP, ADPRH, ADRA1D, ADTRP, AFF1, AFG2A, AFG2B, AGAP3, AGAP4,
AGAP6, AGPAT5, AHCYL2, AHI1, AHNAK, AHSP, AIDA, AIG1, AIRIM, AJUBA, AK4, AKAP13, AKAP19, AKAP6, AKNAD1, AKR1B1, AKR1C1, AKR7A2, ALAD, ALDH18A1, ALDH1A2, ALDH3B1, ALDH5A1, ALG1, ALG1L1P,
ALG1L2, ALKBH7, ALKBH8, AMBP, AMER1, AMMECR1, AMN1, AMPD2, AMPD3, ANAPC10, ANG, ANK1, ANK2, ANKDD1B, ANKLE1, ANKRD13A, ANKRD18B, ANKRD26, ANKRD33B, ANKRD34A, ANKS1B, ANO10, ANO2, ANPEP, ANTXR2,
ANXA2R, ANXA3, ANXA6, ANXA7, AOPEP, AP1B1, AP1M1, AP3B2, AP4B1, APBA2, APC, API5, APLNR, APOBEC3C, APOBEC3D, APOBEC3F, APOBEC3G, APOC1, APOD, APOL1, APOOL, AQP1, AQP10, AQP7, AQP8,
ARAP3, AREL1, ARF1, ARF4, ARF5, ARG1, ARHGAP25, ARHGAP28, ARHGAP4, ARHGAP45, ARHGDIA, ARHGEF15, ARHGEF18, ARHGEF2, ARHGEF25, ARL4A, ARL4D, ARL5C, ARMC9, ARNT, ARPC1A, ARPP19, ARRB1, ARRDC4, ART1,
ART3, ART4, ART5, ASB3, ASCC2, ASIC4, ASL, ASPSCR1, ASRGL1, ATAD2, ATE1, ATG10, ATG101, ATG13, ATG16L2, ATG4C, ATG4D, ATG5, ATG9B, ATM, ATOX1, ATP13A2, ATP1A1, ATP1B2, ATP2B1,
ATP2B4, ATP2C1, ATP2C2, ATP5F1A, ATP5IF1, ATP5MK, ATP5PF, ATP6AP1, ATP6V0A1, ATP7B, ATP8A1, ATP8A2, ATP8B2, ATPAF1, ATXN10, AUNIP, AUP1, AURKA, AVP, AXL, B3GNT2, B3GNT8, B4GALT2, BACH1, BACH2,
BAIAP2, BAIAP3, BANF2, BAP18, BBC3, BBS10, BBS4, BBS9, BCAR3, BCAT1, BCAT2, BCKDK, BCL2, BCL2L13, BCL6, BCL7B, BCORL1, BDH1, BECN1, BICD1, BICD2, BIN1, BIVM, BLCAP, BMF,
BMP1, BMX, BPTF, BRD2, BRI3BP, BRICD5, BRINP3, BROX, BRWD1, BSG, BTK, BTN1A1, BTNL8, C11orf21, C14orf93, C1orf105, C1orf210, C1RL, C2, C20orf141, C20orf204, C2CD2L, C2CD3, C2CD5, C3AR1,
C3orf86P, C4orf36, C7, C8G, C8orf74, C9, CA1, CA12, CA14, CA8, CAB39L, CABIN1, CABP5, CACNA1C, CACNA1D, CACNA2D4, CAND2, CAPN1, CAPN3, CAPN7, CAPRIN2, CARD14, CARF, CARHSP1, CARM1,
CASC3, CASS4, CAST, CAT, CAV1, CBFA2T3, CBFB, CC2D2A, CCDC149, CCDC15, CCDC159, CCDC183, CCDC196, CCDC27, CCDC50, CCDC69, CCDC88A, CCDC88B, CCDC91, CCDC93, CCIN, CCL5, CCNB1IP1, CCND3, CCNI,
CCNJL, CCNL1, CCNL2, CCNP, CCR4, CCR7, CCRL2, CCS, CCT5, CCT6A, CCT6B, CCT8, CD207, CD226, CD2AP, CD33, CD34, CD36, CD3D, CD53, CD59, CD63, CD9, CDC20, CDC27,
CDC40, CDC42BPA, CDC42EP4, CDC42SE1, CDCA7, CDH17, CDH22, CDHR1, CDIP1, CDIPT, CDK12, CDK5RAP2, CDK5RAP3, CDKL1, CDON, CDR2, CDT1, CDYL, CELA2A, CELA3B, CELF1, CELF2, CELF3, CEMIP, CENPF,
CENPH, CENPT, CENPU, CEP104, CEP128, CEP164, CEP295, CEP85, CEP89, CEP95, CEPT1, CFAP161, CFAP251, CFAP298, CFAP44, CFDP1, CFLAR, CHAF1A, CHAMP1, CHCHD2, CHCT1, CHD1, CHD9, CHI3L2, CHLSN,
CHM, CHMP4A, CHPT1, CHRNA3, CHRNA5, CHST1, CHSY1, CIDEB, CILP, CIMAP1B, CIMIP4, CIRBP, CISH, CLCA1, CLCN2, CLCN3, CLCN5, CLDN4, CLEC16A, CLEC18B, CLEC2D, CLIC2, CLIP1, CLIP2, CLIP4,
CLMP, CLN8, CLP1, CLPB, CLPS, CLPTM1L, CLSPN, CLSTN1, CLTB, CLTC, CLTCL1, CLU, CMC2, CMPK2, CNDP2, CNGA3, CNIH3, CNN2, CNOT12, CNOT7, CNTN2, COL15A1, COL4A2, COL6A5, COMMD10,
COPS6, COPS7A, COQ7, CORO1A, CORO1C, COX11, COX7A2L, COXFA4, CP, CPEB1, CPED1, CPLX1, CPNE2, CPOX, CPQ, CPSF1, CPT1A, CPT1C, CPVL, CPXM1, CRADD, CRAT, CRB1, CREB1, CREB3,
CRIPTO, CRK, CRLF1, CRLF3, CRPPA, CRYAB, CRYZL1, CS, CSF1, CSF1R, CSGALNACT1, CSMD1, CSNK1G1, CSRP1, CSTF1, CTCFL, CTF1, CTNNA2, CTNND1, CTNS, CTPS2, CTRB1, CTSB, CTSE, CTSF,
CTSH, CTSL, CTTN, CTTNBP2, CTU2, CUEDC1, CUL9, CUX1, CXCR4, CXXC5, CYB5R3, CYBC1, CYBRD1, CYGB, CYP17A1, CYP2S1, CYP2W1, CYP4F3, CYP4V2, DAAM1, DAB2, DALRD3, DAND5, DAP, DAP3,
DCAF7, DCAKD, DCANP1, DCBLD2, DCLRE1B, DCTN2, DDIAS, DDR1, DDX1, DDX11, DDX28, DDX5, DDX51, DDX54, DDX55, DEF8, DELE1, DENND1B, DENND2A, DENND2B, DENND2D, DENND4B, DENND6B, DEPDC5, DEPP1,
DES, DESI1, DET1, DFFB, DGAT1, DGAT2, DGKA, DGKD, DHODH, DHRS11, DHRS12, DHRSX, DHX30, DIAPH1, DIO1, DIS3L, DKC1, DLC1, DLG2, DLST, DLX1, DLX4, DMAC2L, DMBX1, DMD,
DMKN, DMXL2, DNAAF5, DNAAF6, DNAH12, DNAJA4, DNAJB2, DNAJB5, DNAJB8, DNAJC1, DNAJC17, DNAJC18, DNAJC4, DNALI1, DNASE1, DNHD1, DNM1, DNM2, DNMT3A, DNPEP, DNPH1, DOCK2, DOK3, DPCD, DPF1,
DPF3, DPH6, DPYD, DRC9, DUSP10, DUSP2, DUSP21, DYM, DYNC2I1, DYNC2LI1, DYNLT2B, DYSF, E2F4, EAF2, EARS2, EBP, ECE1, ECHDC2, ECI2, ECPAS, EDC4, EDEM1, EDEM2, EDN1, EED,
EEF1A1, EEF1A2, EFCAB10, EFNA1, EGFL7, EGR1, EGR2, EHBP1L1, EHD1, EHMT1, EIF3K, EIF4E, ELAPOR1, ELL, ELMO1, ELN, ELOVL1, ELOVL5, EMC3, EMC9, EML1, ENAM, ENC1, ENKUR, ENO1,
ENOSF1, ENOX2, ENPP3, ENTPD6, ENTPD8, EOLA1, EP400P1, EPB41L1, EPB41L4A, EPB42, EPHA2, EPHA3, EPHX1, EPN2, EPOR, EPS15, EPS15L1, EPS8L2, EPSTI1, ERBB3, ERCC1, ERMAP, ERVK3-1, ESPN, ETNPPL,
EVA1C, EVI5L, EVL, EXOC3L1, EXOC3L2, EXOC3L4, EXPH5, EXTL1, EXTL3, F2RL3, F8, FAAP24, FADD, FADS1, FADS3, FAH, FAM110A, FAM110B, FAM117A, FAM117B, FAM124B, FAM13A, FAM162B, FAM178B, FAM234B,
FANCC, FARP2, FARSA, FASTKD1, FAT2, FAXDC2, FBL, FBLN2, FBXL13, FBXO16, FBXO25, FBXO42, FBXO6, FBXW5, FCER1A, FCER2, FCGR2A, FCGRT, FCHSD2, FCRLA, FCRLB, FDXR, FES, FEV, FEZ1,
FGD2, FGFRL1, FGGY, FGL1, FHL2, FHL3, FKBP1A, FKBP8, FKSG49, FLVCR2, FLYWCH1, FN1, FNBP1, FNBP1L, FNDC11, FOLR1, FOLR3, FOSL2, FOXJ2, FOXO3, FOXO4, FOXP1, FPGS, FPR1, FPR2,
FPR3, FRG1, FRMD4A, FRY, FRYL, FTL, FTSJ3, FUCA1, FUT1, FYN, FZD9, GAA, GAB3, GABARAP, GABBR2, GAD1, GADD45G, GAL3ST4, GALC, GALK1, GALNS, GALNT4, GALNT7, GALNTL5, GALNTL6,
GALP, GANC, GAR1, GART, GAS2L1, GATA1, GATA6, GATAD2A, GBA1, GBE1, GCGR, GCK, GCLM, GCNT1, GCSAML, GDA, GDF11, GDF15, GDF2, GDPD5, GEMIN8, GET4, GFAP, GFI1B, GFOD1,
GFRA3, GGNBP2, GGT7, GHRL, GINM1, GIT2, GJD4, GLB1, GLB1L2, GLG1, GLI1, GLI3, GLRX5, GLYR1, GM2A, GMDS, GMFB, GMPR, GNA12, GNAI2, GNAS, GNB2, GNB3, GNB5, GNG10,
GNGT1, GNGT2, GOLGA1, GOLGA2, GOLGA5, GP6, GPAT3, GPCPD1, GPD2, GPHRA, GPHRB, GPI, GPNMB, GPR107, GPR108, GPR146, GPR160, GPR183, GPR21, GPR35, GPRC5C, GPRIN2, GPT2, GRAMD1C, GRAMD2B,
GRAP2, GRB2, GRHL1, GRHL3, GRK6, GRM4, GSDMB, GSDMD, GSDME, GSE1, GSR, GSTA1, GSTA4, GSTM3, GSTM4, GSTO1, GSTO2, GTF2F1, GTF2H1, GTF3A, GTF3C1, GTF3C5, GTPBP1, GTPBP3, GUK1,
GULP1, GUSB, GXYLT2, GYPA, GYPB, GYPC, GYPE, GYS1, GZF1, H4C1, HAPLN2, HBD, HBEGF, HBM, HBP1, HBS1L, HBZ, HCFC1, HDAC4, HDAC5, HDAC6, HDAC7, HDDC2, HDLBP, HEMGN,
HEPH, HERC1, HERC2, HES1, HES2, HEXIM1, HFM1, HGD, HHEX, HHIP, HINT2, HIRA, HIVEP3, HJURP, HJV, HK1, HKDC1, HLCS, HMBS, HMGCR, HMGXB3, HMOX2, HMX3, HNF4A, HNRNPD,
HNRNPH1, HNRNPL, HNRNPM, HNRNPR, HOMER1, HOMER2, HOXB7, HOXB9, HOXC9, HPN, HPS4, HPS5, HPS6, HS2ST1, HSD17B11, HSD17B6, HSH2D, HSPA8, HSPB2, HSPB9, HSPD1, HSPE1, HSPE1-MOB4, HSPG2, HSPH1,
HTRA2, HTRA4, HVCN1, HYI, HYPK, IBTK, ICAM2, ICAM4, ICE1, ID1, ID2, IFI16, IFI35, IFIT1B, IFT122, IFT27, IFT38, IFT46, IFT54, IFT81, IGF1, IGF1R, IGF2BP2, IGF2BP3, IGFLR1,
IGLV11-55, IGLV6-57, IKZF4, IL13RA1, IL18RAP, IL19, IL1R1, IL1RN, IL21R, IL2RB, IL2RG, IL4, IL40, IL4R, IL9R, ILKAP, IMPDH2, INHA, INHBE, INPP1, INPP5B, INPP5F, INPPL1, INTS3, IPO11,
IPO5, IQCB1, IQCF2, IQGAP2, IQGAP3, IQSEC1, IQSEC3, IQUB, IRF1, IRF9, ISCU, ISG20, ISYNA1, ITFG1, ITGA2B, ITGA7, ITGAX, ITGB1, ITGB2, ITGB3, ITGB5, ITGB7, ITLN1, ITM2A, ITSN1,
IVNS1ABP, IZUMO1, JAK1, JAZF1, KANSL1, KANSL3, KASH5, KAZN, KBTBD2, KBTBD4, KBTBD8, KCNH2, KCNIP2, KCNJ10, KCNK1, KCNN3, KCNRG, KCP, KCTD10, KCTD15, KDM3A, KDM3B, KEAP1, KEL, KIAA0930,
KIAA1586, KIDINS220, KIF5C, KIFC3, KIRREL2, KLF1, KLF13, KLF6, KLHDC8A, KLHDC8B, KLHDC9, KLK1, KLK10, KLRG1, KMT2A, KMT5A, KPNB1, KRABD3, KRI1, KRT15, KRT7, KRT77, KRT8, KRTAP12-1, KRTAP2-3,
KRTAP2-4, KRTCAP3, KSR1, KYAT1, L3MBTL1, LAMA4, LAMA5, LAMB1, LAMB4, LAMP1, LAMTOR1, LAPTM4A, LARP1, LARP4, LASP1, LAT2, LATS1, LBH, LBR, LBX2, LCK, LCN6, LCOR, LCP1, LDHA,
LDLRAD3, LDLRAD4, LEAP2, LENG8, LFNG, LGALS1, LGALS12, LGALS3, LGR5, LGR6, LHFPL1, LHX6, LIFR, LIG1, LIMCH1, LIMD1, LIMS2, LINS1, LITAF, LMF1, LMNA, LMO2, LPIN2, LRATD1, LRMDA,
LRP10, LRP2, LRRC17, LRRC23, LRRC27, LRRC37A3, LRRC59, LRRC63, LRRC8C, LRTOMT, LSM12, LSM14A, LSMEM1, LSP1, LTAP1, LTB4R, LTBP1, LTBP3, LTBP4, LTF, LY6G6F, LYL1, LYN, MACF1, MACIR,
MAD1L1, MAD2L1BP, MAFG, MAFK, MAJIN, MAK16, MAN2A2, MAN2C1, MANF, MAP1A, MAP1LC3B2, MAP2K1, MAP3K13, MAP3K7, MAP3K7CL, MAP3K8, MAP4, MAP4K2, MAPK10, MAPK13, MAPK8IP3, MAPKAP1, MAPKAPK3, MARCHF2, MARCHF6,
MARF1, MARK4, MARS1, MAS1, MAST2, MAST4, MBD4, MBD5, MBNL1, MBOAT4, MBOAT7, MBTPS1, MCAM, MCC, MCCC1, MCFD2, MCM2, MDC1, MDGA1, MDM4, MEAK7, MED15, MEF2C, MEIS2, MESD,
MEST, METTL14, METTL9, MFAP1, MFAP3L, MFAP4, MFN1, MGAT4B, MGRN1, MGST2, MGST3, MIA2, MIB2, MICAL2, MIDEAS, MIDN, MIS18A, MITF, MIX23, MKLN1, MKNK1, MLANA, MLC1, MLH1, MLST8,
MMP15, MMRN2, MOB3A, MOB3C, MOCS1, MOGAT2, MOGS, MOK, MOV10, MOV10L1, MPDU1, MPIG6B, MPPE1, MPV17, MPZL1, MRAP, MRLN, MRM1, MRM2, MRPL34, MRPL37, MRPL40, MRPL46, MRTFA, MS4A3,
MS4A6A, MSH3, MSH6, MSL3, MSLNL, MSMP, MSN, MST1, MTFR1L, MTHFD2, MTMR1, MTMR4, MTSS1, MTURN, MUCL3, MVP, MXD3, MYB, MYBBP1A, MYBPH, MYBPHL, MYDGF, MYH7B, MYH9, MYL4,
MYLK, MYLK3, MYO18A, MYO18B, MYO1C, MYO1H, MYO5B, MYOCOS, MYRF, MYRFL, NAA20, NADK, NAP1L1, NAP1L5, NAPA, NAPEPLD, NARF, NASP, NAV1, NBPF11, NBPF12, NCALD, NCF4, NCKAP1, NCOA4,
NCOA7, NCOR1, NCOR2, NCR1, NDEL1, NDFIP1, NDRG3, NDST1, NDST2, NDUFAB1, NDUFAF3, NDUFAF6, NDUFB5, NDUFC2, NDUFS3, NDUFV1, NECAB2, NECTIN1, NEDD4L, NEK2, NF1, NFATC2, NFATC4, NFE2, NFE2L2,
NFIX, NFKBIZ, NFYC, NHEJ1, NHERF2, NHLRC4, NIBAN1, NINL, NIPAL1, NKAIN1, NKPD1, NLK, NLN, NLRC5, NLRX1, NMRAL1, NMT2, NNMT, NOC4L, NOL3, NOL4L, NOLC1, NOM1, NOPCHAP1, NOS3,
NOSTRIN, NOTCH4, NOX1, NPAT, NPC1, NPC1L1, NPL, NPRL3, NPTN, NPTXR, NQO2, NR0B2, NR1D2, NR1H2, NR1H3, NR2F1, NR2F6, NR5A1, NR6A1, NRDE2, NRG2, NRP1, NRP2, NRSN2, NSD3,
NSMF, NT5C2, NT5C3A, NT5DC2, NT5DC4, NUCB2, NUDT1, NUDT6, NUDT9, NUP107, NUP50, NUP54, NUP62CL, NUP93, NXN, NXPH3, OBSCN, OBSL1, OCIAD1, OCLN, OCSTAMP, ODAD1, ODC1, OFCC1, OGFOD2,
OGT, OPHN1, OPTN, OR4D11, OR4K17, OR4N5, OR7G1, OSBP2, OSBPL8, OTUD4, OTUD5, P2RX1, P2RX6, P2RY2, P4HA2, P4HB, P4HTM, PABIR3, PACS1, PACSIN1, PACSIN2, PADI4, PAICS, PALD1, PALM3,
PANK4, PAOX, PAPSS2, PAQR5, PARN, PARP10, PASD1, PATL1, PAX6, PAXBP1, PAXX, PBX1, PCCB, PCDH12, PCED1B, PCGF5, PCGF6, PCIF1, PCK1, PCOLCE, PCSK7, PCYOX1, PDCD10, PDE2A, PDE4C,
PDE7A, PDE8A, PDGFA, PDGFRB, PDLIM2, PDLIM7, PDXK, PDXP, PDZK1, PEAK1, PERP, PEX7, PFDN4, PFKM, PGC, PGRMC2, PHC1, PHC3, PHF12, PHF20L1, PHGR1, PHKB, PHLDB1, PHLPP1, PHYHIP,
PI16, PIEZO1, PIGL, PIGQ, PIGV, PIK3AP1, PIK3C2B, PIK3R1, PIK3R3, PIMREG, PIP4K2A, PISD, PITHD1, PITX1, PKD1L2, PKDCC, PKIA, PKLR, PKM, PKP4, PLA2G12A, PLA2G1B, PLA2G6, PLAAT3, PLAAT5,
PLAGL1, PLAT, PLAU, PLAUR, PLCD1, PLCD3, PLCG2, PLCZ1, PLD1, PLD3, PLEKHA4, PLEKHG6, PLK3, PLSCR1, PLSCR2, PLVAP, PLXNB1, PLXNB2, PMVK, PNCK, PNKD, PNMA8B, PNMT, PNN, POC1B,
POFUT1, POGLUT1, POLD1, POLK, POLL, POLR1A, POMT2, POU3F2, PPA1, PPAT, PPBP, PPCDC, PPFIA1, PPFIA3, PPFIBP2, PPHLN1, PPIH, PPM1A, PPM1E, PPM1H, PPM1K, PPM1N, PPOX, PPP1CA, PPP1R12A,
PPP1R12B, PPP1R13B, PPP1R15A, PPP1R16B, PPP1R18, PPP1R27, PPP1R3E, PPP1R9B, PPP2R2A, PPP2R5A, PPP4R1, PPP6R1, PPTC7, PRAME, PRCD, PRCP, PRDM1, PRDX1, PRDX2, PRG3, PRICKLE1, PRKAB1, PRKCH, PRKCZ, PRKD1,
PRMT2IP, PRNP, PROCA1, PROZ, PRPF38B, PRPSAP1, PRPSAP2, PRR11, PRR5, PRR9, PRRC2C, PRSS16, PRSS2, PRTFDC1, PRX, PRXL2B, PSD, PSMD3, PSMD9, PSME3, PSMF1, PSPH, PSRC1, PTCH1, PTCRA,
PTGFRN, PTK2B, PTMS, PTP4A2, PTPA, PTPDC1, PTPN18, PTPN22, PTPN23, PTPN6, PTPRA, PTPRH, PTPRN, PUSL1, PXN, PYGM, PYGO2, PYROXD2, QARS1, QRFP, QSER1, R3HDM2, RAB30, RAB31, RAB3IL1,
RAB3IP, RABAC1, RABEP2, RABGAP1, RABGAP1L, RACK1, RAD18, RADIL, RALB, RAP2C, RAPGEF2, RAPGEF3, RARA, RASA2, RASGRF1, RASGRP2, RASIP1, RASSF2, RASSF4, RASSF5, RAVER1, RBAK-RBAKDN, RBBP6, RBFOX2, RBL2,
RBM15B, RBM23, RBM4, RBM47, RBPJ, RBPJL, RBPMS, RBX1, RCAN3, RCBTB2, RCC2, RCOR1, RDH13, RDH5, RELL1, RELT, REPIN1, RERE, REST, RETREG3, REV3L, REXO4, RFC5, RFESD, RFFL,
RFT1, RFX1, RGCC, RGR, RGS2, RGS3, RGS7, RHAG, RHBDD1, RHBDD2, RHCE, RHD, RHEX, RHOBTB3, RHOC, RHPN2, RIC8B, RIF1, RILP, RIN3, RIPOR3, RLN3, RMC1, RMDN2, RMDN3,
RNASE1, RNASE4, RNASE7, RNF11, RNF123, RNF125, RNF138, RNF145, RNF149, RNF157, RNF19A, RNF215, RNF217, RNF220, RNF40, RNF43, RNGTT, RNPEPL1, RO60, ROR2, RORC, RPAP1, RPAP3, RPH3AL, RPL18,
RPL8, RPLP1, RPP21, RPRD1B, RPRD2, RPS18, RPS6KA1, RPS6KC1, RRAS2, RRBP1, RREB1, RRM1, RRP1, RSAD2, RSPO4, RSRC2, RSRP1, RTL1, RTL8C, RTN1, RTTN, RUFY1, RUFY4, RUNX1, RUNX1T1,
RUSF1, RXRA, S100A11, S100A2, S100A4, S100PBP, S100Z, SACK1A, SACK1F, SAMD11, SAMD4A, SAP130, SAR1A, SAT2, SAV1, SAXO5, SBF2, SCAMP4, SCAND3, SCARB1, SCFD1, SCGB1A1, SCIN, SCMH1, SCN7A,
SCPEP1, SDE2, SDF2, SDHAF4, SDK2, SDSL, SEC14L1, SEC14L2, SEC14L4, SEC22C, SEC23A, SEC24D, SELENBP1, SEMA3F, SEMA4A, SEMA4B, SEMA4D, SEMA4F, SEMA6A, SEPTIN4, SEPTIN5, SEPTIN9, SERINC2, SERINC4, SERPINB6,
SERPINC1, SERPINI1, SERTAD2, SERTAD3, SETBP1, SFI1, SFN, SFPQ, SFRP5, SFT2D3, SFTA2, SFXN3, SFXN5, SGIP1, SGK1, SGK3, SGPL1, SGTA, SH2B1, SH2B3, SH2D1A, SH2D2A, SH2D3C, SH2D4B, SH2D6,
SH3BP1, SH3BP2, SH3TC1, SHBG, SHE, SHF, SHLD2, SHPRH, SIGLECL1, SIK3, SIRT1, SIX5, SKA1, SKA2, SKAP2, SLAMF9, SLC10A4, SLC12A4, SLC12A8, SLC14A1, SLC15A3, SLC16A1, SLC17A2, SLC18B1, SLC1A3,
SLC22A11, SLC22A13, SLC22A23, SLC23A1, SLC25A13, SLC25A18, SLC25A20, SLC25A21, SLC25A35, SLC25A37, SLC25A51, SLC26A10P, SLC26A11, SLC26A8, SLC26A9, SLC27A3, SLC2A1, SLC30A6, SLC34A1, SLC35H1, SLC36A1, SLC38A1, SLC38A5, SLC38A6, SLC38A8,
SLC40A1, SLC41A1, SLC41A2, SLC41A3, SLC45A4, SLC48A1, SLC4A1, SLC4A9, SLC5A10, SLC66A1, SLC66A2, SLC6A19, SLC6A6, SLC7A11, SLC7A8, SLC9D1, SLCO1A2, SLCO2B1, SLF2, SLX4, SMAD3, SMAD5, SMAD7, SMAP1, SMARCA2,
SMARCD3, SMCHD1, SMCO1, SMIM1, SMIM19, SMPD4, SMTN, SMUG1, SMURF2, SMYD2, SMYD3, SNAP23, SNCA, SND1, SNPH, SNRPA, SNX12, SNX19, SNX21, SNX27, SOBP, SOCS2, SOCS6, SOHLH2, SORBS1,
SORD, SORT1, SOST, SOX6, SP110, SP140L, SP8, SPACA3, SPACA6, SPAG17, SPAG8, SPATA12, SPATA2, SPATS1, SPATS2, SPDYC, SPEG, SPHK1, SPHK2, SPI1, SPIN4, SPINK4, SPMAP2L, SPMIP8, SPON2,
SPRED2, SPRED3, SPRY3, SPRY4, SPSB4, SPTA1, SPTAN1, SPTB, SPTBN1, SPTSSB, SQSTM1, SREBF1, SREBF2, SREK1, SRGAP2, SRSF10, SSH1, SSH3, SSR1, SSTR3, SSUH2, SSX2IP, ST18, ST3GAL5, ST6GAL1,
ST6GALNAC2, ST6GALNAC4, ST7, ST8SIA1, STAC3, STAR, STARD10, STARD4, STAT1, STAT6, STAU2, STC2, STEAP1B, STEAP3, STIL, STIM1, STIM2, STK10, STK17B, STK3, STK4, STOM, STOML1, STON2, STPG1,
STRN3, STUB1, STX16, STX16-NPEPL1, STX3, STX7, STXBP2, STXBP3, STYK1, SULF2, SULT1C4, SUMO1, SUSD6, SUV39H1, SYCE1L, SYCN, SYF2, SYNE2, SYNGAP1, SYNGR1, SYNPO, SYNPO2, SYNPO2L, SYNRG, SYPL1,
SYPL2, SYTL5, SYVN1, TACC1, TAF1, TAF2, TAF3, TAF6, TAFA2, TAGLN2, TAL1, TALDO1, TANC1, TARBP1, TATDN2, TATDN3, TBATA, TBC1D10A, TBC1D14, TBC1D22A, TBC1D31, TBC1D4, TBCB, TBCD, TBCK,
TBL1X, TBL1XR1, TBPL1, TBX4, TCEA2, TCF12, TCF7, TCFL5, TCIRG1, TCP11L2, TCTN1, TDH, TDRKH, TEC, TECPR1, TECPR2, TEF, TEPSIN, TERB2, TERF1, TESMIN, TF, TFAP4, TFDP1, TFDP2,
TFE3, TFR2, TGFB2, TGFBR3, TGIF1, TGM2, TGOLN2, THAP2, THAP8, THBS2, THEM4, THEMIS2, THRAP3, TIFAB, TIGAR, TIMM10, TIMM22, TIMM50, TIPARP, TIPE1, TIPIN, TJAP1, TK2, TKFC, TKT,
TLE2, TLE6, TLK2, TLR9, TM2D3, TM6SF1, TM9SF2, TM9SF4, TMBIM1, TMC6, TMC8, TMCC2, TMCC3, TMEFF1, TMEFF2, TMEM100, TMEM105, TMEM108, TMEM120B, TMEM123, TMEM131L, TMEM135, TMEM138, TMEM14B, TMEM184A,
TMEM187, TMEM202, TMEM204, TMEM210, TMEM216, TMEM225, TMEM233, TMEM243, TMEM248, TMEM269, TMEM44, TMEM59, TMEM63A, TMEM63B, TMEM63C, TMEM64, TMEM87B, TMEM8B, TMEM9, TMEM91, TMOD1, TMPPE, TMPRSS11F, TMPRSS4, TMSB10,
TNFAIP1, TNFAIP3, TNFRSF10B, TNFRSF14, TNFRSF19, TNFRSF1A, TNFRSF9, TNFSF12, TNIK, TNK2, TNNI2, TNNT2, TNS1, TNS3, TNXB, TOM1L1, TOMM34, TOMM7, TOP1MT, TP53BP1, TPD52L1, TPGS2, TPH2, TPM1, TPM4,
TPST2, TRA2B, TRABD2A, TRADD, TRAF4, TRAJ23, TRAK2, TRAPPC14, TRAPPC2L, TRAPPC9, TRDMT1, TREML2, TRIB1, TRIB3, TRIM10, TRIM16, TRIM16L, TRIM22, TRIM29, TRIM33, TRIM39, TRIM45, TRIM5, TRIM52, TRIM6,
TRIM6-TRIM34, TRIM8, TRIP10, TRIP13, TRIP6, TRMT10B, TRMT44, TRMT5, TRPC4, TRPM1, TRPM8, TRPS1, TRPV2, TRPV3, TSC22D4, TSKU, TSPAN10, TSPAN3, TSPAN32, TSPAN5, TSPOAP1, TTC21B, TTC23, TTC32, TTC39A,
TTC7A, TTC7B, TTI2, TTL, TTR, TUFM, TUFT1, TUSC3, TUT1, TVP23A, TXLNG, TXN, TXNDC11, TXNDC2, TYMS, UAP1, UBA5, UBA7, UBAP2L, UBASH3A, UBE2H, UBE2M, UBE2O, UBE3D, UBFD1,
UBR3, UBR4, UBTD2, UBTF, UBXN10, UBXN6, UBXN8, UCHL5, UCP2, UEVLD, UFL1, UGP2, UNC13D, UNC93B1, UPF1, UPF3A, UPP2, UQCC3, UROD, UROS, USF2, USP10, USP12, USP2, USP20,
USP21, USP3, USP32, USP38, USP6NL, USP9X, UTP25, UTS2, UTS2B, VAC14, VAMP2, VAPA, VARS2, VAT1, VCF1, VDAC1, VEPH1, VEZT, VGLL4, VILL, VIM, VOPP1, VPS11, VPS13D, VPS28,
VPS37A, VPS45, VPS53, VPS8, VRK3, VSIG4, VSIR, VWA3B, VWA5B2, VWA7, WASHC2C, WBP1L, WBP2, WBP4, WDPCP, WDR1, WDR12, WDR62, WDR81, WDTC1, WEE1, WHR1, WHRN, WNK4, WNT1,
WNT10A, WNT3, WRAP73, WTAP, WWC2, WWTR1, XPNPEP1, XPO7, XRCC1, XRCC4, XRCC6, XRRA1, XXYLT1, YAF2, YARS1, YIF1B, YJU2, YPEL2, YPEL4, YTHDF1, YY1AP1, ZBED6, ZBP1, ZBTB1, ZBTB17,
ZBTB38, ZBTB47, ZBTB48, ZBTB7A, ZBTB7B, ZBTB7C, ZC3H11A, ZC3H12A, ZCCHC2, ZCCHC24, ZCCHC3, ZCWPW1, ZDHHC17, ZDHHC18, ZDHHC5, ZDHHC7, ZEB2, ZFP36L1, ZFP64, ZFYVE21, ZMYM3, ZMYND10, ZNF114, ZNF138, ZNF143,
ZNF165, ZNF175, ZNF18, ZNF181, ZNF202, ZNF292, ZNF304, ZNF320, ZNF343, ZNF385B, ZNF428, ZNF431, ZNF432, ZNF436, ZNF44, ZNF444, ZNF451, ZNF48, ZNF491, ZNF510, ZNF513, ZNF552, ZNF608, ZNF609, ZNF652,
ZNF688, ZNF689, ZNF76, ZNF775, ZNF846, ZNF93, ZNG1C, ZNG1E, ZNRF2, ZPR1, ZSWIM3, ZSWIM8, ZSWIM9
